GO term: proteasome regulatory particle
Species: Dictyostelium discoideum
Database: Gene Ontology annotations
Description: A multisubunit complex, which caps one or both ends of the proteasome core complex. This complex recognizes and unfolds ubiquitinated proteins, and translocates them to the proteasome core complex.
Identifier: GO:0005838
Synonyms: PA700-dependent proteasome activator
Parent terms: is a protein-containing complex; part of proteasome accessory complex
Child terms with annotated genes: proteasome regulatory particle, base subcomplex (10); proteasome regulatory particle, lid subcomplex (12)
Aspect: cellular component
Evidence codes: IEA electronic annotation; ISS sequence or structural similarity

Genes annotated directly (3):
- psmD8-2 (26S proteasome non-ATPase regulatory subunit 8): part of, IEA
- psmD7 (26S proteasome non-ATPase regulatory subunit 7): part of, IEA
- psmD8-1 (26S proteasome non-ATPase regulatory subunit 8): part of, IEA

Genes annotated directly: part of, ISS (4):
psmC4 psmC5 psmD11 psmD9

Further genes annotated to more specific terms (15):
- psmC6 (26S protease regulatory subunit S10B)
- DDB_G0287633 (DSS1/SEM1 family protein)
- psmD2 (26S proteasome non-ATPase regulatory subunit 2)
- psmC1 (26S protease regulatory subunit 4)
- psmD13 (26S proteasome non-ATPase regulatory subunit 13)
- adrm1-1 (adhesion regulating molecule family protein)
- psmD6 (26S proteasome non-ATPase regulatory subunit 6)
- psmD14 (26S proteasome non-ATPase regulatory subunit 14)
- psmD4 (26S proteasome non-ATPase regulatory subunit 4)
- psmD3 (26S proteasome non-ATPase regulatory subunit 3)
- psmD12 (26S proteasome non-ATPase regulatory subunit 12)
- psmC2 (26S protease regulatory subunit 7)
- psmD1 (26S proteasome non-ATPase regulatory subunit 1)
- adrm1-2 (adhesion regulating molecule family protein)
- psmC3 (26S protease regulatory subunit 6A)
